Organism: Homo sapiens
Source: miEAA, miRTarBase mature

microRNAs (29):
hsa-miR-424-5p, hsa-miR-4516, hsa-miR-3665, hsa-miR-6130, hsa-miR-6834-5p, hsa-miR-6133, hsa-miR-6129, hsa-miR-4510, hsa-miR-4710, hsa-miR-16-5p, hsa-miR-5703, hsa-miR-4434, hsa-miR-6878-5p, hsa-miR-6127, hsa-miR-3154, hsa-miR-6838-5p, hsa-miR-6760-5p, hsa-miR-4801, hsa-miR-1-3p, hsa-miR-6875-5p, hsa-miR-3126-5p, hsa-miR-15a-5p, hsa-miR-497-5p, hsa-miR-125a-3p, hsa-miR-4731-3p,
hsa-miR-7515, hsa-miR-6770-5p, hsa-miR-15b-5p, hsa-miR-195-5p

microRNA set: TPM2
